Curated Gene Ontology annotations of one organism
Evidence codes: ISS sequence or structural similarity

nucleus (cellular component, GO:0005634)
- SXL (Sex-lethal homolog): located in, ISS

Organism: Megaselia scalaris
